Organism: Rattus norvegicus
Source: Rat Genome Database, Mammalian Phenotype annotations

Genes whose perturbation gives this phenotype (9):
- Adcy3 (adenylate cyclase 3): PMID:40492272; PMID:39632398
- Bdnf (brain-derived neurotrophic factor): PMID:16899727
- Cplx1 (complexin 1): PMID:31875236
- Dmd (dystrophin): PMID:41502415
- Fgf2 (fibroblast growth factor 2): PMID:25071177
- Fmr1 (fragile X messenger ribonucleoprotein 1): PMID:33031903
- Nlgn3 (neuroligin 3): PMID:28958035
- Oprl1 (opioid related nociceptin receptor 1): PMID:21184763
- Slc6a4 (solute carrier family 6 member 4): PMID:18295409

Further genes annotated to more specific terms (2):
Ar, Crhr1

Phenotype: increased anxiety-related response
when compared to controls, subjects exhibit more responses thought to be indicative of anxiety in behavioral tests
Identifier: MP:0001363
Synonyms: elevated anxiety; increased anxiety
Parent terms: is a abnormal anxiety-related response
Child terms with annotated genes: increased thigmotaxis (2)
